Organism: Danio rerio
Source: FishEnrichr library GO Biological Process GeneRIF
Set type: genes linked to the term through PubMed papers that mention both

Genes (9):
- irf6 (interferon regulatory factor 6)
- gas6 (growth arrest specific 6)
- tbk1 (TANK-binding kinase 1)
- cdk10 (cyclin dependent kinase 10)
- raf1a (Raf-1 proto-oncogene, serine/threonine kinase a)
- myd88 (MYD88 innate immune signal transduction adaptor)
- lypd6 (LY6/PLAUR domain containing 6)
- elocb (elongin C paralog b)
- usp9 (ubiquitin specific peptidase 9)

Gene set: positive regulation of peptidyl-serine phosphorylation (GO:0033138)
